# protein lipidation

Organism: Caenorhabditis elegans
Source: Gene Ontology annotations
Aspect: biological process
Evidence codes: ISS sequence or structural similarity

The covalent attachment of lipid groups to an amino acid in a protein.

Genes annotated directly (1):
- mom-1 (Protein-serine O-palmitoleoyltransferase porcupine): involved in, ISS

Identifier: GO:0006497
Synonyms: lipid:protein modification; protein amino acid lipidation
Parent terms: is a protein modification process; part of lipoprotein biosynthetic process
Child terms with annotated genes: protein palmitoleylation (1)
